# leading strand elongation

Organism: Danio rerio
Source: Gene Ontology annotations
Aspect: biological process
Evidence codes: IBA biological aspect of ancestor

The process in which an existing DNA strand is extended continuously in a 5' to 3' direction by activities including the addition of nucleotides to the 3' end of the strand, complementary to an existing template, as part of DNA replication. Leading strand elongation proceeds in the same direction as the replication fork.

Genes annotated directly (3):
- pcna (proliferating cell nuclear antigen): involved in, IBA
- pola1 (polymerase (DNA directed), alpha 1): involved in, IBA
- pole (polymerase (DNA directed), epsilon): involved in, IBA

Identifier: GO:0006272
Parent terms: is a DNA strand elongation involved in DNA replication
